Phenotype: abolished protein localization to cell cortex during meiotic prophase I
Species: Schizosaccharomyces pombe
Database: PomBase single-locus phenotype annotations
Description: A cell phenotype in which the localization of a protein to the cell cortex does not occur during prophase of the first meiotic nuclear division.
Identifier: FYPO:0007166
Synonyms: abolished protein localization to cell cortex during prophase I; protein localization to cell cortex abolished during meiotic prophase I
Parent terms: is a abolished protein localization to cell cortex during meiotic cell cycle

Genes whose perturbation gives this phenotype (1):
- num1 (dynein-anchoring factor Num1): num1-deltaRU (amino_acid_deletion_and_mutation, Not assayed or wild type, microscopy) PMID:16624923; mcp5-PHdelta (partial_amino_acid_deletion, Overexpression, microscopy) PMID:16585273
